Gene list: PMC10066577-mmc4.xlsx-TableS3 GeneSets-DEX noDup UP
Species: Homo sapiens
Database: Enrichr library Rummagene signatures
Study: PMC10066577
Set type: gene sets mined from supplementary tables of open-access papers
Resource: https://rummagene.com/

Labelled up (55):
FCER1A, MARCKSL1, NDRG2, EVL, CCL22, ECM1, FSCN1, WARS1, TACSTD2, SPP1, LAMP3, DHRS11, TMEM91, MMP12, ALOX15, TUBB2B, CHST13, CCL18, ZNF366, CCL3, HSD11B1, LSP1, CD83, SLC27A3, GPT,
CCR7, EGR2, CRIP1, NRGN, FABP5P3, DHRS9, CLDN1, TTC36, CEBPA, ESPNL, BASP1, GSTT1, PALLD, SOCS2, CCL19, ATP1B1, CDR2L, TREM2, ACOT7, CCL3L1, KIAA1671, SCIMP, FABP5, TUBA1A, CCL3L3,
VASH1, RAP1GAP, PHLDA1, CD52, NIBAN1
